# non-syndromic X-linked intellectual disability 100

Organism: Mus musculus
Source: Alliance of Genome Resources disease annotations
Evidence codes: IEA electronic annotation

A non-syndromic X-linked intellectual disability characterized by mild to moderate intellectual disability that has material basis in hemizygous mutation in the KIF4A gene on chromosome Xq13.1.

Associated genes (1):
- Kif4 (kinesin family member 4): implicated via orthology, IEA based on KIF4A (Hsa)

Identifier: DOID:0112040
Synonyms: INTELLECTUAL DISABILITY, X-LINKED 100; MRX100; XLID100; X-linked intellectual developmental disorder 100; X-linked mental retardation 100
Parent terms: is a non-syndromic X-linked intellectual disability; is a X-linked recessive disease
